Organism: Danio rerio
Source: FishEnrichr library GO Biological Process GeneRIF Predicted zscore
Set type: genes predicted for the term from their co-expression with genes already linked to it

Genes (98):
- actc2 (actin, alpha, cardiac muscle 2)
- actn2b (actinin, alpha 2b)
- akap12b (A-kinase anchoring protein 12b)
- akt2 (AKT serine/threonine kinase 2)
- alcama (activated leukocyte cell adhesion molecule a)
- alcamb (activated leukocyte cell adhesion molecule b)
- amotl2a (angiomotin like 2a)
- aplnrb (apelin receptor b)
- aqp8a.1 (aquaporin 8a, tandem duplicate 1)
- arf1 (ARF GTPase 1)
- avpr1aa (arginine vasopressin receptor 1Aa)
- bmp10 (bone morphogenetic protein 10)
- cav1 (caveolin 1)
- ccdc80 (coiled-coil domain containing 80)
- cdh2 (cadherin 2, type 1, N-cadherin (neuronal))
- cdh5 (cadherin 5)
- cemip2 (cell migration inducing hyaluronidase 2)
- cers2b (ceramide synthase 2b)
- crabp2b (cellular retinoic acid binding protein 2, b)
- crip2 (cysteine rich protein 2)
- ctnna1 (catenin alpha 1)
- dld (deltaD)
- dtnba (dystrobrevin, beta a)
- dusp6 (dual specificity phosphatase 6)
- ednraa (endothelin receptor type Aa)
- efnb2b (ephrin B2b)
- eng (endoglin)
- ephb4a (eph receptor B4a)
- ephb4b (eph receptor B4b)
- ewsr1a (EWS RNA binding protein 1a)
- fermt2 (FERM domain containing kindlin 2)
- fgf3 (fibroblast growth factor 3)
- foxa3 (forkhead box A3)
- foxc1a (forkhead box C1a)
- foxc1b (forkhead box C1b)
- fzd7a (frizzled class receptor 7a)
- gas6 (growth arrest specific 6)
- gata4 (GATA binding protein 4)
- gata5 (GATA binding protein 5)
- gata6 (GATA binding protein 6)
- gpc4 (glypican 4)
- gsc (goosecoid)
- heg1 (heart development protein with EGF like domains 1)
- her1 (hairy-related 1)
- hspb11 (heat shock protein, alpha-crystallin-related, b11)
- hspb7 (heat shock protein family B (small) member 7)
- inppl1a (inositol polyphosphate phosphatase like 1a)
- ism1 (isthmin 1)
- itga5 (integrin subunit alpha 5)
- jam3b (junctional adhesion molecule 3b)
- kcnh6a (potassium voltage-gated channel subfamily H member 6a)
- kdr (kinase insert domain receptor (a type III receptor tyrosine kinase))
- krt8 (keratin 8)
- lamb1a (laminin subunit beta 1a)
- ldb3a (LIM domain binding 3a)
- lrrc39 (leucine rich repeat containing 39)
- mcamb (melanoma cell adhesion molecule b)
- mical2a (microtubule associated monooxygenase, calponin and LIM domain containing 2a)
- msrb3 (methionine sulfoxide reductase B3)
- mttp (microsomal triglyceride transfer protein)
- myh10 (myosin, heavy chain 10, non-muscle)
- myo18ab (myosin XVIIIA b)
- nkx2-5 (NK2 homeobox 5)
- nkx2.7 (NK2 transcription factor related 7)
- nog1 (noggin 1)
- notch1b (notch receptor 1b)
- nppa (natriuretic peptide A)
- nppb (natriuretic peptide B)
- osr1 (odd-skipped related transcription factor 1)
- pard6gb (par-6 family cell polarity regulator gamma b)
- plod1a (procollagen-lysine, 2-oxoglutarate 5-dioxygenase 1a)
- popdc1 (popeye domain cAMP effector 1)
- popdc2 (popeye domain cAMP effector 2)
- ppp2r3a (protein phosphatase 2, regulatory subunit B'', alpha)
- rnf207b (ring finger protein 207b)
- rock2a (rho-associated, coiled-coil containing protein kinase 2a)
- ror2 (receptor tyrosine kinase-like orphan receptor 2)
- sec31a (SEC31 homolog A, COPII coat complex component)
- slc16a1b (solute carrier family 16 member 1b)
- smo (smoothened, frizzled class receptor)
- snai1a (snail family zinc finger 1a)
- sox32 (SRY-box transcription factor 32)
- tbx20 (T-box transcription factor 20)
- tbx5a (T-box transcription factor 5a)
- tbxta (T-box transcription factor Ta)
- tgfb2 (transforming growth factor, beta 2)
- tgfb3 (transforming growth factor, beta 3)
- tnnt2a (troponin T type 2a (cardiac))
- tpm4a (tropomyosin 4a)
- trim63a (tripartite motif containing 63a)
- trpv4 (transient receptor potential cation channel, subfamily V, member 4)
- vangl2 (VANGL planar cell polarity protein 2)
- vclb (vinculin b)
- wls (Wnt ligand secretion mediator)
- wnt5b (wingless-type MMTV integration site family, member 5b)
- yap1 (Yes1 associated transcriptional regulator)
- ybx1 (Y box binding protein 1)
- zeb1b (zinc finger E-box binding homeobox 1b)

Gene set: heart field specification (GO:0003128)
